Gene list: HP_SENSORY_AXONAL_NEUROPATHY
Species: Homo sapiens
Database: MSigDB 2026.2.Hs, Human Phenotype Ontology
Description: Sensory axonal neuropathy. An axonal neuropathy of peripheral sensory nerves. [https://orcid.org/0000-0002-0736-9199]
Exact source: HP:0003390

Members (44):
ACOX1, AIFM1, ATL3, ATP13A2, CAPN1, CCT5, COX20, CTSD, DARS2, DGUOK, DHX16, EEFSEC, FGF14, FXN, GAN, GJC2, HEXB, HINT1, HNRNPA1, HNRNPA2B1, IARS2, KLC2, LMNA, MFN2, MORC2,
NEFH, NEUROG1, OPA1, PIEZO2, PLD3, PLEKHG4, POLG, PRICKLE1, PTRHD1, RRM1, SAMD9L, SHMT2, SYNE1, TK2, TOP3A, TWNK, VCP, VRK1, XRCC4
